Organism: Homo sapiens
Source: Gene Ontology annotations
Aspect: biological process
Evidence codes: IDA direct assay; IMP mutant phenotype

Genes annotated directly (4):
- DKK3 (dickkopf Wnt signaling pathway inhibitor 3): involved in, IDA PMID:16981135
- BMP2 (bone morphogenetic protein 2): involved in, IDA PMID:19584291
- REST (RE1 silencing transcription factor): involved in, IMP PMID:19342457
- BMP5 (bone morphogenetic protein 5): involved in, IDA PMID:19584291

GO term: negative regulation of cortisol biosynthetic process
Any process that stops, prevents, or reduces the frequency, rate or extent of cortisol biosynthetic process.
Identifier: GO:2000065
Synonyms: negative regulation of cortisol biosynthesis; negative regulation of cortisol formation; negative regulation of cortisol synthesis
Parent terms: is a negative regulation of glucocorticoid biosynthetic process; is a negative regulation of alcohol biosynthetic process; is a regulation of cortisol biosynthetic process
Regulates: negatively regulates cortisol biosynthetic process
